TBX21 (T-box transcription factor 21) (part 6 of 6)
Homo sapiens, GTRD 20.06

Method: at least one ChIP-seq meta-cluster of the factor in the promoter, -1000 to +100 bp from the transcription start site

Bound genes, continued:
LINC01871, AGBL5-AS1, SUGT1P4-STRA6LP-CCDC180, PDE4B, FBXW11, KANSL2, DYRK1A, DNAAF4, BCOR, ZNF516, TMEM35B, RNU5F-8P, ENSG00000255144, ATAT1, ENSG00000237352, RRP7BP, LINC01523, DGCR2, AC009403.2, MIR3678, CD6, GSK3B-DT, YWHAEP7, TRMO, LOC124906712,
MPP2, SNX4, TMEM156, WNT5B, BOLA3-DT, GPRIN3, LRIG3, ARHGEF17, LINC00910, PAK4, ENSG00000259826, NR6A1, SF3B2, ACTR1B, DTL, ZSCAN12, ZNF584, KXD1, DPEP2, SMG1P3, ZC3H12D, AL049780.2, MEA1, USP11, ENSG00000230946,
DDX51, MTF1, POLR1C, SETD3, LOC117779438, CCNA2, TMEM198B, SETD5, AL031432.3, PKIB, ENSG00000231978, FMR1, RNA5SP492, ARL8B, PHF21A, FAM227B, C1orf216, RAD52, MSGN1, FBL, KAZALD1-DT, SLC44A1, AL590867.1, ENSG00000232162, SNORA41,
HIP1, RAB8A, STYX, ZKSCAN2, CCDC148, ILK, MARK3, ENSG00000257303, MAD1L1, SLC25A20, TMEM184C, ATE1, SPRING1, SLC9A8, ADH5, FAH, ENSG00000233483, ODAPH, INIP, SYNPR, S100A11, RSAD1, B9D1, TMPRSS6, EVA1B,
NME9, BCL2L12, HDHD2, EFNB1, MUL1, NCOA2, EPN2-AS1, COX16, PTGR1, SLC49A4, ENSG00000250654, RNU6-97P, NOA1, CHCHD4, ENSG00000244668, JPT2, DALRD3, RIPK2, LOC124903852, EXT2, C1GALT1C1, WDR91, BTK, MIR548AT, SLC35F5,
SNORD26, DNAAF3, B3GALT9, TTC27, DSEL-AS1, SHLD3, SZT2, KYAT1, ZCCHC14, TRERF1, AC103702.1, CDC37L1, GLRA1, SYT12, IKBKE, MEX3B, VCL, RASL10B, CCDC69, BBC3, RPAP2, AC026470.2, S1PR1, LCP1, ENSG00000274086,
ATP5MK, SDF2, LOC100421465, AXIN1, ENSG00000259827, LAMA3, MIR4754, ZNF92, ENSG00000271741, NUBPL, CUL2, LHX9, SMYD3, CLCN3, RPL7AP60, TIPE1, PRKACB, DPM3, IFT52, ESS2, ENSG00000271278, ZNF251, BZW2, TP53BP1, ENSG00000230658,
PSAPL1, POMT2, DROSHA, RBKS, PARP6, MIR4799, GON4L, TPD52L1, ENSG00000174840, MYO6, NIP7, TAF4B, RBBP9, CYTH1, SRSF11, LYPLA1, PIAS3, ACOT2, TES, COX6A1, ADH6, KLHL36, LINC01547, ADAM22, ACTE1P,
PMS2CL, MRM2, ENSG00000258826, LINC01686, ENOSF1, CXADR, CCDC175, MED15, UPF3B, RARA, TFRC, AC005757.1, MSI2, STX10, CYSRT1, ZNF737, MFF-DT, HECW2, PRDM10, ENSG00000215105, LINC02029, MARCHF8, MAPK13, SLC25A28, RNVU1-14,
ENSG00000249334, BCL10, UBL3, ENSG00000272853, ZHX3, ADAT1, IGHV3-16, AL356488.2, PPA2, ENSG00000267261, BRF1, ELAC2, MARK4, AC116351.2, MAGI3, BTBD6, NUDT11, MRPL10, CD81, COPS9, TYSND1, CD3G, ENSG00000256377, OSBP2, NKILA,
RND1, EEF1A1P24, RHCE, ZNF213, CHID1, DHDDS, HCG27, EXOSC6, ZNF235, MIR23A, PDE5A, UBTD2, FAM220A, RPTOR, MIR641, PIN1, NDUFB4, MED8, AC015813.1, RNU7-105P, LCORL, ZNF429, GRK4, BCAT2, ACSL5,
GADD45G, ENSG00000272647, CYP46A1, ATAD1, AC092117.1, C1orf35, PTPN9, MED21, SOD1, SYF2, LINC02392, CDC40, MAPKAPK5-AS1, ANKRD63, LAT2, UBE4B, TRIB3, USP34, AC131235.3, FTLP8, CLIP1, ENSG00000258704, AC112721.2, ENSG00000213160, BBLN,
VAMP2, VLDLR, ENSG00000280161, COLGALT2, CFAP97, MIR7-3, AC009495.3, MAPK1, DMAC2L, TMC4, URGCP, CENPO, ZNF236-DT, ENSG00000230515, ENSG00000262001, KRTAP21-3, ENSG00000151067, RGMB, ADGRG5, CDK17, SNORD1C, AC079305.3, AL355312.2, KAZALD1, AC116337.3,
AC015911.2, LMBRD1, NDUFC2, LYPD5, FYCO1, RHBDD2, ENSG00000267591, TEDC1, IMPACT, MIR1205, HMCES, ABCD1, ALOXE3, LOC101927588, ARAP2-AS1, MIR4519, ASXL1, CREB3L1, IQCE, NPHP3, ENSG00000228015, FBXL17, ZFP30, H2BC11, SOWAHC,
STAG1-DT, ZNF799, PARN, HMBS, DDX42, DOK2, C1RL, CDHR3, CMIP, ZNF514, ATP8B2, NIN, CDC6, HEY2-AS1, RAB4A-AS1, TAFA2, SLC24A1, TBC1D10C, PAPOLA, LDHA, RNF11, ENSG00000234535, ZFP41, ATP5MC2, NGRN,
ZNF544, ENSG00000258620, ENSG00000247324, TRGV5P, CFAP251, ARRDC1, ZEB2, ENSG00000197536, MRPL24, VGF, OSGIN1, GHET1, KLHL24, MIR3662, IL12RB2, LOC101928894, LOC105371773, GIMAP4, STK38L, BTNL8, RANBP10, USP12, PEDS1, ENSG00000257953, COP1,
ENSG00000281613, SLC12A2, LOC105375743, CRYBG2, C1orf174, CATSPERQ, RNASE11-AS1, PDE4D, TRAV10, ENSG00000252719, LOC100422399, ZNF75D, DHX9, LRRC34, TOR3A, PDK3, SURF4, CNTROB, TRAT1, BATF, RAB33B, HGH1, LY75-CD302, ENSG00000267852, DNAH6,
FBXO15, RPS4X, CFAP276, ADCY3, IRAK4, AC142472.1, MIR4425, EMP1, TXNL1, CCR5, MNX1, PNPLA4, MRPL45, GATC, FXYD5, ANKRD13C-DT, VPS13B-DT, PLA2G6, SAP30L, RSPH14, SACS, SNORD2, MPDU1-AS1, ARMH1, MRPL36,
MIR8073, DANCR, MDH2, PTOV1, ENSG00000233236, FANCG, LOC124900324, STAT6, CRAMP1, OTX2, AUP1, ENSG00000235151, ENSG00000283411, TARBP2, MAPK8IP2, CUL1, LINC02090, ENSG00000230310, ENSG00000233806, ENSG00000248538, CSF1, LINC02236, NAT1, LRRFIP2, SH2B1,
CDC14A, ENSG00000228327, MYO18B, CCL3L3, CNPY2, ENSG00000004866, SCAMP2, VAMP7, APOL3, RCCD1, UBE2Q2P7, STX12, MAP7, ENSG00000238279, SLC8B1, NCALD, TRPC4AP, CRTC1, RDM1, EHD3, KIAA0586, ISL2, ITGB2, KAT14, PLAAT2,
TGOLN2, ABCA17P, CD3D, AP2M1, PPM1G, CCDC97, DCLRE1B, AC022154.1, TNFRSF14, SETX, CTBP1-DT, C10orf143, MPC1, USP14, SFSWAP, AC008764.6, TAF1, NOC3L, ENSG00000259461, ENTREP3, ENSG00000256837, TMEM254, SNTB1, STT3B, HDHD5,
ENSG00000224614, ENSG00000249209, WDR27, LITATS1, NACC2, EP300, ZNF322, CCDC6, DYNLT2B, MIA3, ACHE, ZNF280C, RNF14, NDFIP2-AS1, ENSG00000234233, RUVBL2, WAS, TROAP, RFC2, LOC101929609, TSPYL4, MKRN2OS, VOPP1, MRPS30-DT, YAE1-DT,
PRMT7, CCNB3, TMEM214, FAF2, PUS7L, TMEM106C, FBXO43, SAMSN1, DELE1, LINC01163, ABCA5, AL022313.2, BCAS2, SEMA3A, DICER1, WDR35-DT, HBS1L, GCC1, LIAT1, CSGALNACT2, FSAF1, DPP3, ZNF185, ENSG00000227790, CLK2,
ATP5F1E, LINC02901, CEROX1, DNAAF10, UTP15, LINC02739, TLCD1, PMS2P3, ACP3, NLRX1, ENSG00000272104, ENSG00000276718, AKIP1, SESN1, KCNIP3, MAPRE2, KAT5, CATSPERD, ARFGAP1, TTC29, HDIP1, PRRT3, TRAPPC6A, SMBD1P, ENSG00000270132,
ACVR1B, IRS2, NDUFA12, AC007029.1, AHCY, PSMD12P1, ATP2C1, FAM114A1, ANXA1, RSU1, MRPS27, METTL14, ENSG00000205464, JPH2, PLIN3, EHF, EFHC1, PCNA, H2AC17, AC111170.2, LRRC23, ENSG00000276100, AFTPH, ARL4C, CYB5D2,
AL691403.2, MZB1, AC093915.1, RN7SL160P, AC005759.1, MIMS1, IGHMBP2, CKAP2, ENSG00000254635, COX5A, ENSG00000256632, TTC21B, ACOXL, NOTUM, JAKMIP1-DT, STAM2, AC242426.2, AREG, ENSG00000239828, HOMER2, FBXO33, KCNIP1-OT1, LINC02914, ACAA2, ZNF417,
HLA-DRB6, METTL27, KIF13B, GDAP1, SENP7, ZNF324B, DDX59-AS1, ENTPD6, GAPVD1, S100A5, RBM15-AS1, CDKN2AIP, ARF1, GPR37, RDH10-AS1, ENSG00000281348, SNX16, ENSG00000269388, ARHGEF33, ENSG00000236318, LYN, STX5, LINC03063, CMC1, LINC00850,
GEMIN7, QTMAN, MPHOSPH10, AC078795.1, ENSG00000237955, AL139099.1, SIRAL2, ENSG00000258881, LOC100128059, WIPF2, MLF1, TOMM40L, ENSG00000214439, NOP53, ENSG00000204055, ENSG00000260927, USP54, CCDC107, BRF2, PTPN23, NUTM1, MINDY2-DT, SCD5, SKIL, CORO7-PAM16,
TRAPPC1, HSD17B6, PTK6, SARAF, MAD2L1, IGKV2D-40, ENSG00000259088, LOC100420658, ZFX-AS1, AP5S1, IFIH1, ENSG00000214533, MRPS23, ENSG00000267188, UQCRQ, NEURL1-AS1, TTLL1, ARHGEF7, SDK2, RUSF1-DT, MCTS2, MORF4L2, OLFML2B, ITGAX, RPS16,
IDS, ENSG00000268870, CHST2, MIR3166, AFMID, ZFAND4, RSRC2, ZNF639, SMIM20, KRABD4, RFX8, POU2AF1, CXXC5, SLC45A4, FNIP1, AL133551.1, VCPIP1, CTSB, TUBGCP2, NCF4, FABP5P3, HAUS6, AC013553.3, ENSG00000249216, TBL1XR1,
PRR13, TANGO6, AC087392.5, A1BG, HEG1, ENSG00000270607, AC026726.1, NEAT1, ENSG00000235010, RHOQ, LEPROT, JOSD2, CNOT1, RNU4ATAC, ENSG00000272146, CD36, LINC02955, NME1-NME2, SCN2A, MAP3K4, FAM131B-AS2, SCRN3, TSPEAR-AS1, CEP63, ENSG00000225914,
CPNE6, CHROMR, BACC1, ABCB7, ARMC2, PPP1R35, KRABD3, LRFN2, B4GALT4, BLOC1S5-TXNDC5, UGDH, BX284668.6, ENSG00000252211, SNORD45C, LIN54, CDK13, SCYL3, ZNF845, LPP, KRTAP5-AS1, ALDH1B1, MIR548AY, PXN, IP6K1, HCAR3,
TCIRG1, HAX1, RNA5SP195, CANT1, KIFC3, AP001625.2, ZNF680, WIPF1, BUD13-DT, DMWD, ABCF2, OFD1, COG5, KCNK12, FOSL1, OXSM, ENSG00000255139, AC007663.3, LINC01315, SC5D, DHDH, TRMT112, ENSG00000271849, PATL2, MRPL40,
EXT1, KDM5D, TSTD1, RORB, CYSLTR2, LOC105371240, CPAMD8, CAPRIN2, LINC01679, RPS11, LINC00173, ZBTB21, CCR7, ZFX, PALS2, ENSG00000164053, STAM, ATG5, ENSG00000228236, LINC01126, ZDHHC13, NR1D2, SDHB, CASP8AP2, MRPL16,
LINC00682, TTC7A, LINC01409, CELA2B, ZNF136, CAPN15, RHPN1-AS1, HEBP1, STK40, SASS6, ARPC1A, GRSF1, TAT-AS1, AC091564.6, CYB561A3, ENSG00000249085, ENSG00000273674, CTSA, ANP32B, ENSG00000233626, EPHA3, NR2F2, ALCAM, IER3, COQ8B,
CYSLTR1, UBN1, ENSG00000145979, HOXB3, NRDC, PEX7, SGF29, DLGAP1-AS5, SPART-AS1, ENSG00000272438, SLTM, ZNF576, SNORA48, ZNF394, CNP, NMT2, JCHAIN, KIF23-AS1, TAPT1, NFATC2IP, AL358473.1, NUDCD1, TTYH2, NCLN, WASHC4,
AZGP1P2, FBXO30, AC095057.2, LUC7L, ENSG00000258224, SKIC8, P4HA3, SNORD15A, ZNF484, PIK3R6, SARS2, FBXO6, FKBPL, JKAMP, PPIE, MIR1245B, WASHC2C, MAML3, ORC5, DNAJC19, TAF1A-AS1, SELENOF, POLD1, ZNF600, AC003102.1,
SENP3, IGFLR1, SLC35E2B, KIF22, TNFRSF13B, CHAC1, ZNF837, ANKRD36, TCF7, SNX20, PPP1R3F, ENSG00000269307, BTG3, CRLF2, LRP4, LINC02352, BORA, DAP3, SNHG29, KDM5C, ING2, SON, C18orf54, MLLT10, AC093423.2,
PSMB1, IMMP1L, PMS2P12, EIF4G3, S1PR4, STN1, ABI3, RNU2-6P, ENSG00000248278, AHI1, C19orf73, PRKAG2, HEXIM2, BICD1, H2BC18, KLHDC10, XPA, GLS, LINC00607, FHL1P1, AL162171.1, LRRC37B, RNU6-1160P, ENSG00000203307, POU2F2,
DGKE, AP4E1, AKAP17A, LINC02093, ZNF180, SLC4A2, GTF2B, GIMAP8, TRAV18, ZNF613, RPL17P15, GUSB, HOXC4, CD226, ORC3, RPA1, ZNF85, RAG1, UQCC2, PPM1F, AATF, RAB6A, USP47, CEP68, ENSG00000257830,
LOC100507250, TOR4A, PIN1-DT, PHC1, HCFC1, AK4, ENSG00000245059, LPIN2, RBM4B, GTF2F1, AC109809.1, ENSG00000283064, ENSG00000226912, ST6GALNAC1, DIP2C, ENSG00000254483, TVP23C, NUDT9, ACVR2A, PGP, REM2, CORO7, SCAF1, TUBG1, SCAP,
BIRC5, LMBRD2, HSPE1-MOB4, INO80B-WBP1, MPV17L2, SIRT6, FABP5P5, BEX4, MKRN2, DDX19B, MRPL11, TESMIN, ENSG00000223745, ENSG00000237298, ENSG00000236030, RIN1, ENSG00000272969, RN7SL38P, VDAC2, ALDH6A1, APOBEC3C, H2AC4, RBM17, RPGR, GNA15-DT,
LOC100996660, ZNF782, ASF1A, ERF, TCEANC, IL17RA, SCAND3-AS1, TNKS2-DT, ENSG00000226233, BTNL12P, STYK1, SEC31B, MS4A7, RHBDL3, SLC25A24, PLEKHG5, POR, IKZF1, UBE3C, NUFIP1, HSPA5-DT, PDZD7, SLC25A39, ENSG00000270798, POLR2J4,
SMAD3, PNRC1, RSL1D1, ENSG00000269859, GLUD1P3, LINC02028, RRM2, USP33, ATG9A, TPK1, MPI, DEPTOR, ENSG00000278865, PRAF2, ENSG00000227873, S100A2, TIAL1, ENSG00000272916, H1-4, ARHGEF40, RXYLT1, ST3GAL6, GDF9, LDB1, BCL2L11,
AL355076.2, IDH3B, LOC101929698, NRM, RNF181, ENSG00000229703, NEK2-DT, ENSG00000259179, GRK6, HCN3, YWHAQP5, TRIM23, NDRG2, NTAN1, NLGN1-AS1, TMEM259, ENSG00000258376, FRG1CP, ABHD1, LONRF3, HAUS4, ENSG00000255198, ENSG00000224769, AMIGO2, THEM6,
NTN1, IFIT2, C10orf88, BRAT1, DHX37, AL359182.1, COG4, VPS13A, LRRN3, ENSG00000227361, YWHAB, OR5A1, DLK2, ENSG00000266904, PRKAR2A, PIAS4, ANAPC2, AL139288.1, RIC8A, ZNF252P, ENSG00000237126, RNU6-1069P, ENSG00000280890, CPEB2-DT, ENSG00000253364,
BYSL, MKNK2, CASK, EIF6, PIM3, AC011374.1, ENSG00000227671, ENSG00000253582, RNF185, ZNF140, PTPN22, IL6, ENSG00000283234, ETS1, ENSG00000256742, RPPH1-2P, CLEC6A, IGLV3-25, YARS2, ERC1, YIF1B, G6PC3, ATP5MC1, ZNF343, ARHGAP9,
CLUL1, SMC4, WASHC5, RAD9A, HSF4, GADD45A, AL392046.1, CACUL1, ZFYVE1, CEBPZOS, AC011815.1, DNAAF1, OMA1, CALCR, ZNF521, EPRS1, TCOF1, LINC02954, GPR35, POLDIP2, CASTOR3P, DHX8, RNU5F-1, VRK3, SVBP,
ANKHD1, AC021188.1, ARHGAP5, CSTF3, POLK, ANAPC13, ZNF146, TBC1D2B, MAGEF1, LINC02168, MIR4527HG, FOXRED2, KCMF1, LMO7, TRA2B, DDX4, TCP11L2, ZMYM3, GORASP1, MIR567, ATAD2, CERT1, EDC3, UNG, HILPDA,
ENSG00000144785, PPAT, IGLV5-37, SNX25, NUDT15, MVB12A, ZNF692-DT, WBP2, SNX24, HTATSF1, PI16, TBCB, PPP1CC, ENSG00000224680, ENSG00000267475, ENSG00000257221, ACSL4, STX5-DT, C1orf122, PINK1, SLC38A2, CAPN7, C16orf46, UCKL1, ENSG00000235813,
HEATR1, OSER1-DT, CCNC, ABHD13, AC105137.2, MIR298, ZBED4, NMT1, AC007780.1, HERC4, TSFM, EFCAB14, TRBV20-1, ENSG00000280530, ZMYND19, FOXK2, CNGA4, AC076968.1, ENSA, MAPK8IP3, ARPC5, APH1B, AP000781.1, AC103952.1, TMED3,
ENSG00000252284, CKAP5, GGH, FAM221A, CNEP1R1, EIF5A2, PIK3CB, LOC124902280, KLF8, ENSG00000280717, DLC1, RBM42, HCG25, SUPT4H1, ALKBH5, ESPL1, PCCB, HTR1A, ENSG00000264772, NUMA1, TMEM91, ANKRA2, RALA, MIR3613, KCNH6,
SEPSECS, TNFAIP3, POP1, DNAH14, LDHB, POLD4, SUFU, GNL1, NNT, ERMP1, SPATA31H1, UBALD1, UBE2W, TIGD5, FBXO41, MRPS26, VTI1A, ARIH2, CEP162, GAS1, RNU6-611P, ENSG00000213204, TMEM95, AL034428.1, AP001269.4,
RNU6-563P, FLJ33534, EMC1-AS1, SMAP1, PTPN23-DT, PHF23, TMEM243, ADAP1, RN7SL692P, DNASE1L1, ENSG00000272931, PCMT1, LARP4B-DT, SNX19, RBPJ, NFATC4, ENSG00000237276, ANGEL1, NLRC5, FGD5-AS1, SSPOP, ZNF414, TMLHE, LZIC, EEFSEC,
KIF11, LINC03046, ARHGAP40, SART3, AL135786.2, GASK1B-AS1, LCK, ENSG00000273860, TOPORS, MUCL1, REXO4, MIB2, RNVU1-4, YTHDF3, ZNF107, RPL26, ENSG00000251396, RPL31P29, XPO1, EZH2, ZFHX3-AS1, ENSG00000227028, AL513211.1, FRRS1, NFE2L3,
ZNF614, FRG1-DT, ENSG00000257906, AGPAT5, MRPL37, UBXN11, LOC101927609, ENSG00000251604, CD200R1, STK17A, RIMS3, ENSG00000225880, TBC1D20, ID3, CRTAM, LDC1P, MAP3K14, EVI5L, MIR4727, KCNQ2, XYLB, NOTCH2, SEL1L, CDCA7, RN7SL241P,
LOC100130612, SLAMF6, STK4, UNC45A, ARHGEF4-AS1, ENSG00000253535, SPOCD1, ALKBH6, LINC01260, LOC105374971, UBAP2L, B3GAT1, TGIF1, ABCA11P, MALAT1, SNAPC2, AL390816.1, ZNF682, SH3BP5, FBXL2, COLEC11, TRAJ7, AC080013.5, ENSG00000280571, SH2D7,
KBTBD6, AC003101.2, POLE2, APOBEC3G, THUMPD1, SMYD4, MRPS10, PRSS2, GYG1, RBM45, CTSW, ZBED1, ENSG00000225938, PRPF18, ENSG00000228007, ENSG00000257477, MAFA, AL139807.1, TGIF2, CDC23, EML2, PPP1R11, TMEM68, ENSG00000276362, MOB4,
ZNF747, CSNK1G3, ENSG00000268784, MYH9, PALLD, FIS1, ZFP2, THBS1, DCTN1, PSMG2, SPTBN4, RRAS2, CSTF2, ZBTB38, IDH1, AKAP1-DT, RASGRF2, ZNF230-DT, CRK, ARRDC3, TRIM40, TMX4, ENSG00000281808, CCDC137, ST6GALNAC6,
FKBP4, VTRNA1-1, FSCN1, COX15, DGLUCY, RAPH1, DHX29, AP5B1, ENSG00000230641, LRRC45, RNU6-1231P, PDPR, CFL2, ENSG00000277496, TYROBP, SIAE, PCNX4, LOC101928008, BROX, ENSG00000272269, TTC38, MNMIP1, NFYC, ZNF280D, PEX1,
VAPA, PKIG, ELAPOR2, SGO2, RN7SL531P, CENPS, AC015795.1, ELF2, L3MBTL2, ZNF605, APOLD1, ISG15, FANCL, FARS2-AS2, NFATC3, ENSG00000268750, PARG, CMKLR1, ENSG00000270562, RNASET2, CHMP1A, PAM16, ENSG00000258446, ZFPM1, CDC42SE1,
AKAP3, LIMS2, CFAP410, H3P11, PPIL4, KIF2C, ENSG00000224988, STIM1, GTSE1, PGM3, RABL6, LHCGR, LOC100419977, GFM1, ENSG00000259685, H3C7, PEDS1-UBE2V1, WDR70, MAFF, ENSG00000253882, TPRG1L, SURF1, KMT5A, EMC7, DUSP16,
ENSG00000263063, IER5L, GLE1, NAA16, DGUOK, RBM10, PPCS, FBLN5, RNF34, RAB35, REEP4, SENP1, P2RY10, GPR160, AGO1, ENSG00000259053, SLC66A2, TLR10, PGLS-DT, WDR5, PARVB, GAPDH, ALKBH1, TRAPPC14, RETREG1,
RAB3A, WNT1, SNUPN, POLR1HASP, ENSG00000179362, TRAV13-1, GCA, NUDT2, STKLD1, STAM-DT, ENSG00000277142, TNFRSF12A, TMEM11-DT, ZHX1, UBE4A, ZNF581, AMDHD1, ZNF384, XKR9, CPEB2, IGLV6-57, AC104461.1, ARF5, AC100781.1, BEX5,
AC135782.3, NFRKB, AC103724.3, AC025048.1, CZIB-DT, HELZ, CNOT11, CD19, CLEC11A, ENSG00000241641, LPCAT1, MIER3, PRKCD, GPR153, RBM38, COX7A2L, ENSG00000232104, PRKD3-DT, PIP5K1A, CD72, CDKL3, N4BP3, ENSG00000281741, GATB, FTO,
AC006504.7, RASL11A, SLC22A4, FBRSL1, ENSG00000227160, RAB40C, TPBG, CSDE1, DNAJC21, AC128709.1, RABEP2, A4GALT, AC090115.1, ARHGAP27, GAS7, ENSG00000277830, PSTPIP1, NOTCH4, AC135371.1, TLCD4, AL591222.1, ZBTB11-AS1, DCUN1D1, KAT2A, SYT11,
GHITM, TUFT1, LNPK, NLK, PDP2, EEF1G, AL161772.1, SRRM2, RNASEH2B, BCL7C, ZNF148, POLQ, STXBP3, SUGT1P4-STRA6LP, CEP44, NLRP2, DPAGT1, TIMM21, NIPAL3, RHOBTB2, RASD1, LINC01992, ENSG00000259577, LINC00339, KDM2B,
ENSG00000270876, THUMPD2, H2AZ1, ENSG00000255513, ELF4, PSMC5, PDE2A, MGAT1, MMADHC, FOXJ3, RNF144B, FYN, H2BC6, LIX1L, GDPD5, KBTBD4, PAAF1, TGIF2-RAB5IF, RNU1-52P, RLIG1, ENSG00000233937, DYNLT2, CD93, CA5B, TSC22D1,
MALSU1, AC008897.2, UBA3, EPM2A-DT, LOC101927572, SP4, NRIP1, EIF2S1, POFUT3, PLEKHA8, EFTUD2, TMEM223, ENSG00000255966, ENO1-AS1, GJB6, LCDR, AL355472.2, MSH2, IDO1, ZNF550, OXTR, ZNF826P, HOOK1, FASTKD2, RGS5,
TMEM263, ENSG00000219553, MIR6815, LINC02642, AC100830.2, MID1IP1, ENSG00000140650, ZC3H15, AL450468.2, TRGV3, PKMYT1, BCL7B, STAT1, MRPL19, RADIL, MIR3202-2, SETD1B, OR1X5P, USP46, HNRNPD, AC010907.2, CDADC1, RNVU1-22, SDHAP2, RAP1GDS1,
KMT2E, AC005486.1, ARHGAP1, PYGB, TNRC6B, ENSG00000258790, HTT-AS, ARHGEF2, DERL3, USP16, ENSG00000267360, ENSG00000251550, FRMD8, ENSG00000197912, TBC1D8, HMOX1, INTS12, NKG7, SMIM26, ENSG00000279032, WHRN, LTN1, PPP1R9B, PEX2, PRIM1,
NCBP2, TRAJ47, SLC25A42, ENSG00000239523, ARMCX5, AL118522.1, CRADD, MCTS1, FRS3, AL109811.4, BBS4, SSR2, SIRT3, ACTG1P21, IL6ST-DT, CDT1, METTL9, LINC00574, COPS4, APLF, AC090826.2, FERMT3, PGAM1, DDIT4-AS1, ENSG00000281311,
ENSG00000223797, NUP50, DUSP19, HEATR3, EPAS1, EYA3, MIR22HG, ECD, C6orf62, SNX27, GLIDR, RNPC3, REEP5, ARHGAP45, ZNF324, RAB3IP-DT, TRAPPC5, MXD3, MOG, AL162497.1, MED10, SEPTIN10, WIZ, P2RY8, ANKRD52,
PDXDC2P, NAE1, NCBP3, PCYOX1, LRRFIP1, AFF4-DT, POLR3B, CLPTM1L, ENAM, RPL10A, ITPR1-DT, RCBTB1, SNORD50B, TMEM82, VIPR1, KIF21B, VWA7, PPP1CA, CNBP, ATP6V0D1, METAP1, Telomerase-vert, SRSF1, IGFBP7, ENSG00000227959,
SYN1, COG3, F5, ZNF341-AS1, ENSG00000271853, KPNA1, PRRX1, ENSG00000267570, AP3S1, SMARCD1, RAMP1, RAB9A, EMC6, KIF14, ZNF596, MRPS2, SAMSN1-AS1, ADD2, LINC00635, RCC2, DCAF15, PIK3R3, ATP2A3, PPM1N, SEMA6C,
NR2C1, MIR4767, AL590787.1, EIF4E3, NUCKS1, WBP1, MIR4999, GET1, DESI1, SIPA1L1-AS1, AP003068.1, KIF26B, PPP1R3E, AL583722.2, PAK2, ENSG00000245910, NBPF14, ENSG00000237945, CHPF2, ZFYVE16, GOSR1, TAF13, RNU1-1, JAK1, DIS3L2P1,
HSPA1A, ZNF706, ANO6, ENSG00000124593, NOP10, DZIP3, NVL, DCUN1D4, MRPS22, AC022146.2, LSM5, CSPP1, SLC25A33, CD79B, ZNF461, TRPV2, LPAR1, ENSG00000279840, LYRM9, METTL17, NDUFS8, MED13L, TMEM232, ENSG00000259595, ETNK1,
ENSG00000279306, ENSG00000255234, CTU1, AP1S2, ZNF568, MYOM2, RYK, RHBDD3, LYPLAL1, TM4SF5, CEP104, AP2A1, MYSM1, ZNF486, IFT20, FN3KRP, PCDH1, CCR5AS, MMP11, B4GALNT3, FTX, STRIP1, ZFYVE9, LINC01778, AC073957.1,
ADD3, PIGU, MYO1G, ATPSCKMT, PIK3R5-DT, NOC2L, ALKBH2, ENSG00000257954, CAMK1G, RNU6-1301P, GALNT2, NECTIN2, PIGR, GMFB, FDFT1, AC012368.1, PRF1, ZNF223, TMSB10, TDRKH, DTNBP1, ZNF569, ENSG00000269533, PTPN13, RBM6,
NDUFS5, AC009159.2, SLC7A7, AKAP8, SERBP1, WDR46, TFAP4, RPS9, LMAN1, STK11IP, HNRNPA2B1, PATL1-DT, EIF1B, PAXBP1, AC015802.4, TANGO2, AC233992.3, EXTL3, ENSG00000236591, AC244197.2, THAP1, POLM, RMND5A, RP9, RAB5A,
ENSG00000260806, TRAF3IP2-AS1, UBQLN2, TMEM39A, ENSG00000272741, LRRC63, CPLX2, PLEK, EIF4B, WDFY4, CHD2, SPNS1, AC090360.1, HMGN3, IFIT5, ATF7IP2, FAM234A, GLIPR1, STARD7, EFEMP2, CENPP, RAB11FIP1, CNOT6, AC021860.1, PPARGC1B,
AGPAT4, KPNA2, GATA3-AS1, MIR4674, DRC8, PRR5, LRATD2, SEMA6A, GFOD1, RFT1, ZNF264, CES3, TRAP1, ARHGEF4, TNFRSF6B, FANCA, FAM53B, CWC27, GSTO2, UXS1, AGAP2, ZNF436, ATG101, RBM22, ECI2-DT,
PRSS27, DAG1, TIGD2, ELMO1, FMNL1, PDGFRB, MAP3K9, XPO5, TASL, GCLC, SRPK2, GFUS, PARP1, ZNF24, C3orf18, VIRMA, RAP2B, SLC38A6, JMJD7-PLA2G4B, TXNL4A, ENSG00000242244, CIDECP1, TGS1, TTC28-AS1, MIR186,
FBXL19, SYNE1, DDX19A, SENCR, CPT1B, ZNF175, EDN1, FAM21EP, DNAJC24, BCAP29, RPL35A, RAB13, PORCN-DT, SEPTIN7P9, XYLT1, IRAK2, RAD23A, AC092807.3, TRIP11, ENSG00000259349, PPARD, RAB4B, RUFY2, PHOSPHO2, CPSF1,
ZNF81, MYNN, DHRS9, SCAMP1, RRAGA, ENSG00000257065, SIGIRR, FCRL3, ENSG00000279886, DDX21, EIF3G, ENSG00000254860, ENSG00000254854, ANKS1A, AC099524.1, RRAGB, AC114956.3, SLC35E1, UBQLN1, AIF1, VCF1, AKIRIN2, CENPM, UBQLN4, HHIP,
ENSG00000258325, SNRPA1-DT, TNS4, RPL34P22, KDM8, AGPS-DT, ENSG00000229582, TMPRSS4, TSLIG1, HAVCR1, LINC01366, ODAD3, GPR3, RPS6, DNAJC27-AS1, AL355001.2, ENSG00000272282, KIFAP3, MIR3934, ZNF583, EIF2S3B, CTBS, NCF2, YTHDC1, METAP2,
AL353708.3, PIAS2, BCAS4, KLHL5, ITGAV, LRRC57, ATOSB, SMNDC1, CDNF, CLP1, PCDHGB5, USF1, AP002761.4, UTP11, ETF1, KDM3A, NFKBIB, ENSG00000280671, MYO1A, SBNO1, GCFC2, ZFC3H1, ARL13B, PLEKHG3, ROMO1,
ZNF236, EIF5B, PIF1, ANKLE1, MTCL2, MYL5, MTRES1, NAA15, LRP4-AS1, ATP6V1C1, RPL35, WAC, POM121L2, RNU12, SNORD42B, ECH1, MSH3, AC145285.3, ZBED8L, DPP9, DCAF13, ESPN, TACR2, AL683813.1, TTK,
BTG3-AS1, SETD9, WASHC2A, WARS1, ENSG00000212961, DPCD, DARS1-AS1, YAF2, INTS10, SMG1, TPR, ENSG00000228274, FEN1, SENP6, IL4R, CDH23, XRCC6, DISC1, RNU1-38P, TEAD1, LY6G5C, MAN2B2, TMEM204, UBE2D3, STIMATE,
CABIN1, ENSG00000269737, WDR24, NDUFC2-KCTD14, PEAK1, ENSG00000283189, AP3S2, CCNE2, AC025283.2, ANKRD10, MTHFD1, ZNHIT6, ZNF106, PDSS1, ENC1, ENSG00000259066, AC012313.7, UBE2F-SCLY, RGS20, ABHD17C, PEBP4-AS1, ARFRP1, EEIG2, TMTC3, ARFGEF1,
ZNF93, RAPGEF3, FAM217B, CDK11A, TMEM65, SPATA33, SLC2A1, AC087623.2, WRNIP1, SEC24B, PGPEP1, MAP2K4, AP001437.1, KRTAP10-9, PDK2, MACF1, Z93241.1, ENSG00000257327, JUNB, IGDCC4, PPP1R10, PCED1A, AZI2, MMACHC, ARMC6,
MIR3689A, MGAT2, UBA1, H3-3A, CHMP2A, ACLY, TM4SF19, CDK6, ZNF440, ZNF445, FAM171A1, ENSG00000267140, UBA52, RALGAPA2, ESCO2, ELFN1-AS1, FGF8, PTDSS2, MXRA7, URGCP-MRPS24, IGSF8, SETBP1-DT, AC025437.4, RNF19B, ENSG00000214106,
TNKS, SUGT1, MTF2, NCKAP1, ENSG00000267174, RRN3P3, ANXA6, TRMT10A, PNP, CGAS, MBNL2, TRIM65, C2orf42, VMA21, ENSG00000180385, SCP2, AMMECR1L, NUBP1, RASSF3-AS1, ANLN, PGM2L1, Z99774.1, DYNC1LI2-DT, IDUA, KDELR1,
DGKI, UBE2Q2P13, SHANK2, SLC2A9, ASIC1, RASSF5, DBF4B, ENSG00000238290, BAIAP2, VSTM2L, ZNF354B, ATP1B3, MLF1-DT, MTATP6P26, EPC2, OTULIN, LINC01506, ENSG00000228801, AC009127.1, CD58, GPS1, INAFM1, ZNF337-AS1, AC140725.1, MEIS1,
LNP1, PSD4, ENSG00000254929, STARD3, AL138760.1, LIN7C, ENSG00000225046, WWC3, FPGS, ENSG00000233850, AC134682.1, AC068831.6, HCRTR1, NIBAN2, AC007405.3, TRDD3, ENSG00000259687, IRAG1-AS1, MRPS21, ZBTB24, NRL, MTHFD2, ZPBP2, NFIL3, FAM135A,
RAB30-DT, RIPOR1, BORCS5, WDPCP, BRMS1L, ENSG00000260000, ENSG00000277444, ENSG00000227799, ENSG00000235595, VEGFC, SRSF4, TAB2, TSG101, ENSG00000225806, CPD, FTCD, AP003419.3, GMPR2, MKLN1-AS, ICAM2, FAR2, AC103591.3, UACA, KCTD8, ENSG00000223508,
RASGRP4, GAD1, ALG2, TMEM50A, SCYL1, PIP4K2B, CATIP-AS1, MAB21L3, ENSG00000269945, AL031985.3, CNNM4, LDLRAD4, TRIM2, HYAL2, APELA, ENSG00000257489, ETFBKMT, PNCK, ENSG00000283316, LBH, AL162231.2, ENSG00000264300, SIGLEC15, SMURF2, ABAT,
GPD2, MICAL3, UMODL1, MIR146B, MTRF1L, DIS3L2, RILP, ENSG00000224555, TNNI1, SLC36A1, ACAA1, NHLRC3, KEL, MORN2, ZNF641, GBGT1, SRM, SMARCAL1, SLC35B2, PCOLCE-AS1, JAK3, FRAS1, ASL, TGM5, RPL12,
MAPK7, ZNF347, MRPS30, WEE2-AS1, ZNF419, C1orf52, FBXO10, RNU5B-4P, ARL2, ELMOD2, GNAI2, FLVCR1-DT, NLGN2, PLCL2, TNK1, TTC41P, TENT5C-DT, COMMD5, MIR378H, RALYL, ZBTB7B, REEP6, AC099343.2, RUSC1, TRCR1,
MAP2K4P1, ENSG00000260526, PLXDC1, RPS15A, ENSG00000165121, GON7, SAP130, TOPBP1, SCML1, EP400, ANKRD42-DT, ZNF805, PPP1R3B
